Amitriptyline hydrochloride
Homo sapiens, DSigDB

Evidence: approved drug, PubChem bioassay activity

Targets (15):
- ALDH1A1 (aldehyde dehydrogenase 1 family member A1): Potency 17.7828 uM
- AR (androgen receptor): AR Potency (uM) 61.1306 uM
- CHRM1 (cholinergic receptor muscarinic 1)
- CHRM4 (cholinergic receptor muscarinic 4)
- CHRM5 (cholinergic receptor muscarinic 5)
- DRD1 (dopamine receptor D1)
- DRD2 (dopamine receptor D2)
- ESR1 (estrogen receptor 1): Ratio Potency (uM) 10.3502 uM; Potency 54.9477 uM
- GNAS (GNAS complex locus): Potency 19.9526 uM
- KCNH2 (potassium voltage-gated channel subfamily H member 2): Potency 15.8489 uM
- SLC6A2 (solute carrier family 6 member 2)
- SLC6A4 (solute carrier family 6 member 4)
- TDP1 (tyrosyl-DNA phosphodiesterase 1): Potency 23.715 uM; Potency 26.6086 uM
- TLR3 (toll like receptor 3)
- TP53 (tumor protein p53): Potency 61.1306 uM
